# sex-1 (Steroid hormone receptor family member cnr14) (part 2 of 3)

Organism: Caenorhabditis elegans
Source: TF2DNA, genes with a predicted binding site upstream

Predicted targets, continued:
C44C1.1 egl-9 C15F1.1 F13H8.12 acs-23 C10C6.13 idpb-3 ptr-25 qdpr-1 glb-21 haf-9 klp-15 M03B6.4 T20D4.20 mtm-5 mppb-1 zak-1 npp-7 ttm-2 fbxa-108 osm-3 slc-28.1 srz-99 gldi-4 heh-1
rbg-1 clec-40 nhr-116 srx-110 bli-3 lron-7 swp-1 C47B2.9 R13H9.6 B0563.6 mig-18 str-174 W05H5.2 pcyt-2.1 C54F6.12 ZC13.1 W08F4.1 C18B10.6 dct-11 T28A11.13 F38B6.2 dbd-2 ZK673.6 Y54F10AM.6 F49H6.15
T21H3.5 srh-214 mbd-2 lpr-3 let-49 srz-105 srt-48 sid-2 drh-3 rnf-5 K09C6.7 lgc-44 thum-1 rml-5 C24H10.3 srh-215 F53G2.2 C53B7.3 rab-8 cut-3 ZK688.1 ubr-4 R05A10.8 eva-1 oac-31
nrf-6 ugt-64 ddo-3 mboa-2 K09C6.9 C18D11.6 sri-19 R04B3.1 F26A1.4 pitr-4 bus-2 Y57G11B.3 npr-40 ikb-1 Y9C12A.1 ifo-1 bath-21 snt-2 srd-40 kmo-1 hum-6 F56A4.12 byn-1 ccb-1 pygl-1
F58F12.1 lbp-9 ubc-20 kin-20 F53B3.3 ZK1307.9 sec-5 fbxa-85 srh-19 T02C1.1 lin-31 col-48 T03G11.9 cutl-9 F01G12.6 pept-2 unc-52 T07H3.10 dlhd-1 kpc-1 col-165 Y38F2AR.6 map-2 ZK892.6 col-93
C32B5.15 ZK470.14 spr-4 ZK930.7 ZK121.2 sdz-3 C31H1.5 K04F1.8 clec-245 eak-6 sru-48 droe-8 F54H12.5 T27E7.4 srh-154 D1054.18 Y71F9AL.8 npr-42 Y18D10A.21 pcdr-1 ZK994.1 H12D21.6 Y50D4B.2 F11A5.17 phat-6
npp-3 mpc-1 basl-1 gcy-31 Y67A10A.7 srg-66 tsp-3 bgnt-1.1 lid-1 F35E2.2 C02E7.6 bath-37 ZK858.5 str-188 rfl-1 ntl-9 lon-3 srh-21 jamp-1 F41C3.8 xbx-3 E02H4.4 F36G9.3 ins-9 Y38F1A.4
trpa-1 Y75B8A.28 pals-25 rtcb-1 Y45F3A.9 pmpl-1 ets-8 ZK418.2 arl-1 cyn-10 T01E8.1 srd-63 ctn-1 Y51A2D.13 etc-1 W06G6.10 ztf-1 F11A5.9 R144.6 srt-22 slc-25A29 F13G3.10 cth-1 acly-2 lst-6
K08C9.1 ell-1 nhr-177 C01B9.1 ugtp-1 abf-5 K11G12.6 tbc-8 lonp-2 clec-197 F32H2.11 ZK218.11 F09G2.2 F59A1.16 M04C9.3 srh-128 btbz-2 ppcd-1 nhr-230 fbxa-160 M28.4 C39D10.9 R05H5.3 ivd-1 ZK829.1
T08G5.15 F35C11.6 Y18D10A.2 Y46G5A.14 Y53F4B.43 F13A2.6 F41E6.8 F58D12.1 hmg-3 pgm-1 sor-1 mab-20 M176.4 Y70C5A.3 Y39B6A.3 srj-9 Y56A3A.33 lys-9 arrd-27 C35E7.3 mig-2 slfl-5 F29G6.1 Y45F10B.9 T13C5.2
F55G1.1 Y26D4A.5 str-112 Y49F6C.7 ZK896.4 mec-1 Y97E10C.1 cpi-2 F48F7.3 W10G11.3 W09B7.2 gon-2 kcnl-3 cand-1 exo-1 F58B6.1 F44E7.7 mtq-2 ugt-29 F26H11.8 B0403.3 F55G11.6 srw-79 dpy-17 hrde-1
spp-15 cut-1 mes-1 clec-246 sqr-1 B0304.4 D1022.4 W09C2.10 Y38H6A.3 F13E9.19 C01G8.1 scpl-4 nfya-1 sec-16A.2 mbk-2 kvs-2 R12C12.8 C31B8.2 ndx-2 apx-1 wdr-62 Y39A3CR.5 C12D12.1 lgc-49 W03G11.4
elo-3 C50H2.7 wdr-5.3 R11H6.5 ttbk-3 nssp-59 mei-1 cap-1 phat-1 K11H12.8 F42G4.6 T28A11.18 nhr-58 Y64G10A.7 fbxb-100 col-17 nep-3 nhr-5 C34F6.7 ril-2 rec-8 C15F1.5 Y51A2A.16 fbxc-33 ZK112.4
C09B8.4 clhm-1 Y51H4A.937 sir-2.1 nhl-1 hpo-6 C48E7.6 ckr-2 vglu-3 erd-2.2 grk-2 F52H2.15 lips-6 C04E12.6 ZC155.4 dpy-27 idpb-5 K12D9.1 C34E11.7 lips-2 nhr-245 mec-19 cyp-34A6 srd-41 Y53C10A.6
eel-1 F09C6.14 Y116A8A.4 nep-20 F35H8.12 csc-1 nhr-253 C03B8.2 clec-146 asb-2 affl-1 cfim-2 vamp-8 col-14 F25E5.1 asp-7 F07E5.4 R09D1.12 spe-44 srbc-10 F09C6.13 nhr-16 T28A8.4 F16F9.1 his-52
rol-3 plx-1 R05D11.9 Y59H11AR.4 srz-72 cey-1 R07B7.9 21ur-10290 col-65 Y39F10C.1 clec-263 clc-25 srbc-23 dod-17 F46F2.5 gei-14 chtb-3 ttr-30 brc-2 srh-277 ZK512.8 C24A11.6 srsx-27 pudl-1 C48D1.1
D1086.6 F44E5.4 ZK1320.9 H12I13.1 C27D6.11 F14H3.14 fbxb-86 Y73F8A.26 ZK1058.3 Y57G7A.8 F56C11.5 Y59E9AL.5 rha-1 fbxa-4 T26C12.1 W04H10.1 parn-2 Y46G5A.38 hda-4 bam-2 F11A10.6 K07F5.12 rnh-1.1 ceh-9 B0563.8
C47F8.7 ttr-15 F17C8.6 rad-8 grl-18 dyf-11 dhhc-10 C25F9.11 F13H10.8 scl-17 F39H12.1 snt-1 sri-48 C01G12.7 drl-1 ceh-6 ZK1320.2 Y51H4A.936 C55B7.10 lido-9 B0252.5 clec-113 Y48G9A.12 ZK858.2 F59D12.2
znf-706 srh-17 srbc-37 pals-10 ins-37 rskd-1 ctr-9 csn-2 cyn-2 F18E9.3 K09E4.4 sulp-1 cdl-1 magu-2 ugt-28 nlp-35 spp-23 C35E7.7 his-40 T25B2.1 flp-6 Y73F4A.3 F58G6.7 F55A12.6 tbx-30
mfsd-8.2 C01B4.7 agmo-1 fan-1 M163.8 F08F3.4 dnc-2 idpc-2 C52E2.3 C28D4.8 nspb-5 Y71G12B.28 VY10G11R.1 F59F3.6 T08B6.9 bbs-2 K07E3.9 Y47G6A.5 imp-1 fbxo-11.2 D2023.6 best-10 fbxb-29 R10D12.10 msd-4
pgph-1 ephx-1 prx-6 coq-6 K07D4.4 rps-24 mrpl-15 srh-283 dph-5 cdc-25.3 T13A10.1 lgc-42 rde-4 let-630 mpz-3 his-73 cpn-4 irld-48 tmed-12 daf-10 sna-2 mbl-1 tsp-17 C02H6.1 mlt-8
glt-3 C07D10.5 tomm-22 W09D6.1 let-607 C09E8.1 npr-34 dyf-7 C05C12.6 F25H5.2 C10H11.7 mtd-1 snu-23 F36D1.15 T28A11.22 twk-33 try-9 T21E8.5 nhr-232 spsb-2 C56E6.4 ztf-26 srx-96 F56C3.1 nssp-85
famh-136 clec-144 col-176 C08A9.10 C48D5.3 htp-3 cutl-11 skr-3 C53D5.3 csp-3 ceh-27 dpyd-1 smz-1 C24A11.2 memb-1 clec-247 F28H6.6 F59A7.12 T04A8.13 unc-61 sre-3 C49G7.10 pde-6 F26A3.4 irld-50
ceh-16 ostf-4 F57B1.1 mdt-31 idhg-2 C36H8.1 adh-5 F20D6.11 asp-14 pot-2 ZK822.10 srw-19 srb-2 C50B8.5 T26C11.4 W09G3.6 F44G4.6 F49D11.7 set-10 amx-1 W04E12.5 gmap-2 F49C12.7 cec-8 srj-49
msd-1 hda-2 bcl-7 nrx-1 nuo-3 egl-43 str-102 Y116A8B.1 srw-36 memi-2 inx-18 cisd-1 fbxa-48 cal-4 srh-276 ilys-5 T24C4.3 C45B11.6 fbxb-54 ZK1251.3 Y38C1BA.4 otub-3 clec-168 srh-304 vha-7
ccdc-149 EGAP2.2 K10D6.3 taf-11.3 srg-9 T20F7.3 npr-45 Y105E8A.32 T01D3.3 F49F1.8 mtp-18 C55C3.6 srbc-68 rsf-1 F40G9.6 Y49F6C.8 srd-72 nep-13 F14D7.1 B0524.3 W05E10.2 eps-8 moc-2 mif-3 ugt-16
C06A8.6 F45F2.9 pqn-11 axl-1 D1086.3 wrt-7 tag-314 mvb-12 abcx-1 acdh-1 E02H4.6 Y46H3C.6 C41D11.9 flp-27 Y51H7C.7 ula-1 F46C5.1 srg-62 clec-78 C53D6.8 clc-2 C27D9.2 ZK1055.7 srd-75 T27F6.1
fbxa-15 hil-6 ZC196.8 T19C9.8 K03A1.4 frpr-5 B0205.13 ZC21.8 piki-1 twk-13 F35E12.2 Y75B12B.10 F46F11.11 srj-16 selt-1.2 dhs-27 nhr-111 F40G9.18 C49C3.8 lurp-2 srh-129 F10C2.3 C06A1.6 sra-27 gfrl-1
grl-13 cnc-4 sri-69 str-61 K02E11.9 K06A4.10 sup-1 C34B2.3 asic-1 T20F5.7 F53F1.6 cyp-13B2 lgc-40 gly-15 rig-5 ZC116.1 srh-301 npp-19 ceeh-1 gst-13 Y71H2AM.25 clec-115 let-391 T07C4.3 Y17G7B.8
osm-7 rsp-8 C13B4.1 Y53C10A.15 C15H9.4 tbc-16 nsph-4.2 T28A11.20 madf-4 C09E9.1 srw-111 syf-3 C09H10.9 F28B12.6 H24K24.2 C25A11.2 K07F5.14 Y39E4B.13 F21H7.3 F48E8.4 srz-19 str-87 nssp-51 scrm-5 R05H5.7
gfi-3 F34D10.4 gad-2 C05B5.12 txt-1 F56C9.3 col-146 R07E4.1 Y50D7A.8 lgl-1 F02C9.1 srx-50 nhr-276 R11G11.3 C27B7.6 Y119C1B.12 C53D5.5 cpar-1 R12C12.5 lfi-1 srz-38 cyn-12 lron-8 C06H5.6 C09E7.8
afmd-2 B0457.4 F19C7.6 frpr-2 mex-3 ifg-1 cul-4 K08C9.6 pmt-2 nol-53 C32F10.8 stdh-3 T02H6.10 drp-1 F52G3.1 srv-1 frpr-3 T27F6.10 F16C3.2 ugt-6 nhr-37 Y75D11A.2 srh-70 lgc-37 F52C6.3
srbc-61 pid-4 znfx-1 cpg-24 mrpl-46 cpx-2 F55D12.2 dhhc-3 rpl-37.1 C17F3.1 C15F1.8 hacd-1 oac-22 Y40B10B.1 bnc-1 sru-27 F56B6.6 sym-1 dgat-2 pgap-2 M01G4.1 Y43F8B.9 str-8 cht-2 dhs-18
clec-64 klp-3 srx-59 fbxa-139 B0252.3 T07D10.1 mfsd-8.3 sra-13 sra-30 alh-8 col-108 C27A2.7 T05A8.6 T22F3.10 F31F7.3 T04F8.8 ZK354.6 F22E5.13 ZK795.2 lurp-4 T25G12.3 pbs-2 idpp-2 M03F4.6 mmab-1
R02F11.3 F46G10.2 M142.5 inx-7 pals-28 C08F11.10 C25F9.13 srx-112 D1007.10 Y19D10A.1 nhr-249 C38H2.3 T20D4.9 ZC15.3 del-6 plc-1 clec-222 Y47G6A.7 srx-74 hif-1 nssp-76 F26F2.10 C31C9.6 srpa-68 smcr-8
unc-37 C26B2.2 C14B1.3 F49F1.12 F19G12.4 sdz-37 srx-53 F15H10.8 sru-29 pde-3 itsn-1 sdz-23 C12D8.13 K04F1.9 sru-21 F55A4.4 Y23B4A.1 let-756 Y82E9BR.17 C49G7.6 C54G4.3 T05A10.6 str-138 hot-4 H06H21.8
gst-44 sao-1 cyp-36A1 pgl-2 F47C12.7 ahr-1 D1025.11 sna-1 fbxc-25 Y94H6A.5 nta-1 gtnt-30 Y41C4A.17 toh-1 mif-4 F46B6.9 K10F12.7 ada-2 R05A10.5 fndc-1 C25F9.2 mpst-5 srw-63 F58G1.3 rps-4
srm-2 T08G2.2 Y54G2A.42 Y40H7A.3 penr-1 C30G4.5 acl-1 W08E12.2 tag-10 trcs-1 lips-7 pfut-1 mom-2 Y113G7B.15 col-141 srz-13 zmp-3 F02D8.1 nkb-1 T04B2.7 ZC204.12 mtss-1 T27A1.3 W02H5.10 B0228.1
F21C10.4 epi-1 F42A9.3 Y47G6A.3 fkh-8 R12E2.11 lgc-12 clec-164 spe-17 iff-2 Y69H2.9 viln-1 his-67 pgp-6 try-12 ttr-46 T01C1.4 lrx-1 Y110A2AM.4 mans-3 oac-42 irld-10 faah-6 C25E10.5 Y71G12B.31
fbxa-18 nhr-181 nhr-246 unc-3 Y110A2AL.5 istr-1 C09D4.1 C14A11.5 fbxa-188 21ur-15319 Y48G8AL.12 nhr-41 gem-4 lgg-3 emc-6 ced-11 cth-2 K02E2.8 fbxa-35 C17E4.2 F11C7.7 srv-3 ghi-1 col-52 F13D11.3
tmed-4 R155.4 tax-4 C10A4.3 R106.1 srh-140 cdc-48.3 ZK177.1 bkip-1 fbxb-80 C18E3.1 T24D5.2 col-3 srh-174 Y32B12C.1 acl-2 C08E8.6 R02D5.4 iff-1 ccch-1 Y82E9BL.1 ssp-35 nspe-4 atn-1 T22B11.3
rpap-2 C34F6.5 athp-2 plrg-1 rgs-9 ZK945.4 srxa-18 plst-1 T26C5.4 F18A11.3 B0432.6 K09E9.7 F53H4.2 ins-29 F38H4.3 T21C9.13 H08J11.2 dhcr-7 srr-5 hil-4 col-124 W02H5.12 ser-5 F55G7.1 F13A2.2
F10E9.2 sru-17 sru-33 mjl-1 F54F2.9 F39F10.2 Y23H5B.5 C41D7.1 F18A1.7 cdt-1 isw-1 sorb-1 Y43E12A.2 Y4C6B.7 ZK380.2 dph-1 mom-1 tag-340 srh-139 lips-15 clec-73 lact-2 clec-172 F46F5.8 ctsa-2
F53B2.5 cdc-37 nhr-63 slc-5A12 F10G7.6 sur-2 F48B9.3 Y51H4A.23 T16G1.2 cisd-3.2 cutl-6 dach-1 clec-136 F26A1.8 T21B10.4 F44G3.7 gtsf-1 pudl-2 F29C4.4 Y69A2AR.28 R13D11.3 idpb-1 pals-5 C46F4.3 sqt-2
Y48G8AL.13 hrpr-1 eat-16 ZK354.7 math-1 R11F4.2 B0511.17 tiar-1 Y51H7C.10 warf-1 lgc-47 K01A2.10 F36H12.4 glr-5 epic-2 tpra-1 emc-2 vet-2 irld-57 cec-4 eif-6 hpo-7 T18D3.1 F14F8.8 spp-14
xrn-2 T08A9.13 K09C6.10 tba-2 C39D10.1 aakg-3 lipl-3 ZK354.3 srj-10 osm-12 nhr-94 spe-39 T08B2.4 F46F5.11 glb-29 K08D8.4 F31C3.6 srx-65 ppk-3 apn-1 gcy-35 atp-5 Y116A8C.467 ife-1 wee-1.3
clc-6 apc-11 cec-2 srr-10 D2096.10 slc-25A32 Y32G9A.2 H25K10.1 famk-1 taf-5 nhr-208 cah-5 T03F6.3 lipl-7 epg-2 K02E11.11 C54C8.3 Y43F8B.2 sel-10 K08D9.5 nol-9 R02D5.8 eef-1A.1 nlp-82 phf-34
Y116A8C.24 clk-2 F36H9.5 ril-1 T10E9.2 sre-22 exc-13 T20F5.4 F19F10.1 kin-35 F49H6.17 sup-46 ZK218.7 ZK632.4 C38C6.3 plp-1 T20B6.2 col-98 nspa-5 ttr-47 drap-1 msp-63 srv-15 F32B5.3 erg-28
vha-11 C54H2.4 hsp-12.2 srh-159 nssp-61 F22B8.3 fox-1 ugt-13 C32H11.4 sftd-3 fbxb-33 T26H5.11 F35E12.6 bcl-11 popl-5 F13C5.2 W03F9.3 cec-6 D1054.10 lon-1 T25G12.13 spig-1 C38D9.2 ehn-3 nhr-45
nhr-32 idpa-2 lir-2 ZK154.6 C25F9.8 tin-44 F56C9.6 tyra-3 clk-1 rpb-12 Y43F8B.3 szy-2 bug-1 ttr-26 Y19D10A.4 ZC53.2 C35E7.4 air-1 Y47D7A.13 uev-2 C24H10.2 ttll-5 ttr-56 H12I13.3 cutl-25
cgt-2 ZK669.2 nhr-192 Y38H6C.23 psa-3 T07F12.1 gsp-3 mpdu-1 C50F2.7 F54F2.6 Y54F10AM.11 srh-123 irx-1 vha-10 CD4.11 svct-1 str-178 col-185 Y53G8B.2 T20B3.1 Y71G12B.23 ZK686.3 ppfr-2 Y81G3A.2 cpg-4
hrpk-1 W10C8.6 srd-74 C45G9.11 F40F11.3 C16D2.1 lmbr-1 dhs-8 T25B9.8 F11D5.1 txt-3 gcc-1 dlg-1 ced-12 T21D12.12 C42D8.9 sre-28 gadr-4 F41E6.15 cogc-8 attf-4 ima-3 pfkb-1.2 T05E12.3 Y67D2.2
cnnm-1 Y57A10A.8 W02H5.8 ceh-37 pef-1 F59C12.4 M04D5.4 nhr-60 scvp-1 Y59E9AR.2 Y69E1A.5 sea-1 F32B5.2 math-38 Y14H12A.2 C09E7.5 irld-27 jnk-1 T05B4.13 gmap-1 far-8 msrp-4 egl-15 pqn-90 E02C12.12
col-125 W01C8.5 K09H11.9 npr-6 sars-1 Y70C5C.1 ZC132.2 idpp-1 srw-90 gcsh-1 twk-25 chdh-1 F41B5.1 Y71H2B.2 F49C12.12 ZK1086.2 unc-73 atx-3 elt-1 linc-29 damt-1 W08F4.7 ech-1.1 Y54C5A.1 scrm-2
F27E5.8 R01H2.1 Y38H6C.9 C14E2.6 sro-1 Y57G7A.6 alg-1 unc-17 ilcr-2 hizr-1 str-106 F36A2.7 nspg-14 natb-1 cogc-2 ifta-2 gst-33 F21C10.1 M110.9 K01A12.2 pugs-6 F57B10.8 K07C11.7 ZK180.8 vha-19
spat-2 trm-1 aff-1 R13H4.2 guk-1 srh-219 F59G1.4 irld-52 grl-16 srh-138 gei-3 C03H5.5 B0496.1 Y57G11C.41 bath-41 Y67D8C.1 str-101 gfat-2 nhr-44 T24A6.1 srz-74 ptp-5.2 syd-1 hsr-9 irld-38
C06B8.3 thoc-7 F32D1.11 R148.4 myo-5 srp-5 dtmk-1 mps-4 C51E3.10 R08A2.7 mlt-10 slc-25A21 R107.9 vha-13 srh-100 F23H11.4 C05C12.5 F22B7.3 dpy-4 srv-32 F36H12.10 21ur-15364 ZK973.9 clec-92 syx-2
let-805 Y43F8C.13 R08F11.1 nspd-2 Y116F11B.8 Y94H6A.2 W03D8.5 T25D10.4 srd-38 prx-13 set-14 ceh-88 msp-113 F53A2.9 srt-59 F31F7.2 F28A10.4 Y37F4.8 pcm-1 T14F9.2 vsra-1 C26B2.5 srd-2 mig-6 tftc-1
F44E5.5 srh-28 F58B4.2 C53H9.2 mek-1 srb-6 F40E3.5 K02D10.2 taf-11.1 pmk-1 ztf-22 disl-2 F58D5.7 mrpl-13 chil-13 B0238.15 R08F11.4 mus-81 lgc-39 srdf-3 gtnt-39 mrpl-35 F26F2.1 T04A8.18 F41E7.2
ZK185.3 clec-67 Y73B3A.9 spsb-1 ZK546.3 prg-2 rrc-1 zmp-1 F28E10.4 pax-3 T24G10.2 Y38F2AR.12 T06E8.2 Y51A2D.21 F41E7.6 sec-11 C16B8.4 DH11.5 ipla-4 irld-24 unc-59 R160.5 F44E7.3 F59A6.10 srh-77
igcm-2 ctdh-1 ttr-4 snx-6 F20B6.9 cest-3 nhr-236 twk-7 sas-1 rab-6.2 spon-1 Y81G3A.1 ttr-52 ZK418.13 H03E18.2 Y47D3A.34 F58A4.1 nmur-1 hsp-17 srh-71 C29H12.2 C50E3.2 C16D9.5 K07D4.2 smex-2
nas-2 T10B5.10 srj-1 srd-8 rsks-1 srbc-30 Y58A7A.2 C52A11.5 F19B10.3 C18D11.3 tbx-9 col-173 gpa-3 ttyh-1 B0478.3 C09E7.7 grl-26 F46E10.2 F36D1.9 col-20 tat-3 ZK1290.14 twk-43 lsy-2 R10E11.9
T09F5.10 acy-3 Y57G11C.40 nurf-1 K09G1.1 K07E12.2 C03H5.4 nssp-88 C05C9.2 nhr-145 tag-290 nas-19 F53F8.3 orc-5 trpl-4 igeg-1 shc-3 erh-2 coa-5 ttr-48 ceh-41 C44F1.1 F46A8.11 aagr-3 age-1
dct-8 mdt-6 skr-19 R155.3 hgap-2 acly-1 rol-6 clec-213 cpi-1 T22D1.3 F43H9.3 cyp-34A9 C04F12.16 Y95B8A.2 dct-18 dhhc-11 srlf-14 let-23 pes-4 ptr-16 Y102A5C.4 fbxa-97 Y77E11A.12 F52E4.5 cyp-13B1
Y46G5A.39 H39E23.3 ZK742.3 C35E7.10 srh-178 Y51H7C.15 srv-11 T21E8.7 zfp-1 R07E3.6 fre-1 hmr-1 F53B1.3 Y19D10A.6 Y57A10A.14 fipr-19 W08G11.3 sri-63 smrc-1 Y41C4A.7 sri-25 slc-17.4 pab-1 cky-1 srh-265
F19F10.8 srz-64 T27A1.1 Y49E10.18 rap-2 abcf-1 nhr-56 tex-2 lin-3 srb-8 Y32H12A.8 pold-1 clu-1 ptp-8 C08F8.15 R12G8.1 C04C3.14 dpf-7 Y43F4A.4 C03A7.12 nssp-7 T14B4.9 C17E4.20 lido-4 H02F09.3
gtnt-22 F40E12.1 sri-70 srv-13 F33C8.2 F44F4.3 dmd-8 cln-3.1 M106.2 F14H12.3 osm-9 ecps-2 C36E8.6 F22F7.2 F43C9.2 C17H11.4 C07A9.13 fipr-15 spe-36 F49C12.3 toc-1 dpy-3 glc-2 Y43D4A.4 ZC53.4
ador-1 vha-20 F42C5.3 nssp-77 Y73E7A.5 calf-1 abu-7 clec-15 ttc-17 Y110A2AL.3 miro-2 snr-5 spig-20 mks-1 Y71H2B.4 Y71H2AM.11 nhr-283 R09H10.1 dhhc-1 hrg-3 cid-1 sre-50 C27H5.2 srw-12 rab-11.2
wht-7 D1079.1 B0228.6 jph-1 col-81 F35F10.4 T20B5.2 F15E6.10 F19B10.1 bath-46 alh-9 golg-5 swt-1 C09D4.4 Y54E2A.4 srxa-16 slc-25A42 tth-1 R07E3.7 F54D11.4 smn-1 daf-28 clec-184 ubh-3 F21A3.3
bus-4 asp-5 K04D7.6 C37E2.2 rfth-1 lact-8 F10D11.6 K08A2.2 F13G3.12 T01G1.2 cor-1 rab-18 Y52E8A.2 F46F5.14 ptr-15 C29F7.3 hat-1 dhs-9 rpl-22 C47G2.8 rpb-5 osm-11 F39H11.1 C33D9.6 pals-39
sknr-1 F07B7.1 chdp-1 C08A9.3 lgc-5 M162.5 pud-1.2 egl-36 lgc-13 fbxb-48 EGAP9.4 hex-1 Y77E11A.7 bet-1 T28B8.4 M01G12.9 sra-37 B0564.6 ZK945.8 Y105E8A.21 pmr-1 str-223 F47C12.12 cutl-29 grd-10
Y22D7AL.1 dgk-5 F16H6.3 W06H8.2 wht-5 Y55B1BR.5 tmem-218 glb-26 F58A3.3 elof-1 srh-120 R03H10.7 ddn-3 pnk-1 C03A3.2 acs-2 ZK380.4 F38E1.11 cest-28 srd-50 mrpl-53 C53A5.16 pqn-21 gtnt-45 tat-4
T05C3.2 C17C3.3 akap-1 fipr-6 Y110A2AL.4 grd-2 ufm-1 F56H1.10 sacy-1 ugt-42 acs-14 C01G5.5 T09F5.12 rnf-126 sws-1 T23F6.2 ints-2 F56D6.6 F47B8.13 K09E9.1 C46H3.1 ZK354.2 srh-105 ssp-33 C32E8.1
glc-1 Y73B6BL.37 fbxl-2 ZK593.3 B0457.2 F56A4.10 bbs-4 M79.2 popl-1 jmjd-3.3 Y73F8A.10 H04M03.11 F13E9.13 ZK1307.7 cutl-18 F32B5.1 cyn-16 spt-16 C24H12.2 C38C6.5 C01A2.9 bus-1 F56H6.7 R12B2.7 frpr-1
T28F3.9 Y49E10.10 F32D8.7 strm-1 vig-1 fbxb-30 C31H1.2 F56D5.3 F54D5.7 sssh-1 tag-65 Y42A5A.3 F10G2.4 nuo-2 R08E3.2 F43C1.5 ZK637.15 Y66A7A.4 cwp-5 gpa-6 T19B10.12 F41D3.9 sec-24.2 pdha-1 bath-15
T10H9.1 F55E10.1 K09D9.9 ppfr-1 K08C7.6 nkb-3 rhy-1 C17C3.9 gck-1 K05B2.2 lys-1 grd-9 F53F10.8 F01G10.4 col-129 C46H11.6 wrt-9 K11H12.6 pis-1 Y55H10A.2 C06B8.11 aex-1 nhr-35 C07D8.5 Y5H2B.3
F58B4.6 F52G3.3 T22E5.7 srh-220 tufm-2 gstk-2 nud-2 mfb-1 ins-16 cyn-5 ZK795.3 dma-1 F55G11.7 srh-258 F41C6.6 ZC239.14 C33B4.2 rpn-2 F42A9.7 maf-1 apt-9 srz-63 obr-2 emc-1 nse-1
cox-14 fbxc-14 srx-82 metl-6 rde-3 Y69A2AR.23 mdt-28 Y11D7A.10 flap-1 pam-1 Y53F4B.20 irld-40 emb-30 C18C4.7 ttr-58 VB0393L.2 cyn-3 C03E10.3 F58D5.2 F17C11.12 ZK105.8 pxd-1 clec-186 srsx-40 T09F3.4
srd-71 srd-47 F58D5.6 mct-2 prp-40 eif-3.I T20D4.8 nhr-131 Y23H5B.2 Y43F8C.6 rev-1 C17H12.8 wip-1 srt-54 Y50D4B.4 Y45G12C.6 col-142 clec-60 srw-42 W02B3.7 T16G12.7 B0564.9 F36H9.2 acr-12 H08J19.1
nssp-68 T27F6.6 kcc-3 pfk-1.2 fdgt-2 K07H8.8 gst-16 nspb-2 Y17G9B.2 clec-206 Y59E9AR.10 C50B6.1 F53G12.9 ceh-23 BE10.3 vha-14 F38A1.9 C06E2.9 nhr-50 E04F6.6 gmeb-2 F44A6.4 Y113G7A.16 vit-1 W02D3.4
nlp-43 C05E11.3 spch-2 F35H10.5 str-125 pole-1 ZC487.1 F36G9.13 R12E2.7 crn-4 F46F11.7 F35D2.3 R05G6.11 ark-1 tag-124 msp-51 dkf-2 his-53 lst-4 T04A11.2 fbxb-44 vps-22 T09D3.8 Y47D9A.5 ipp-5
srsx-17 F10D11.4 try-4 Y116A8C.1 W02G9.10 C37C3.1 F13A7.1 clec-244 npr-24 snr-1 rpb-9 fbxa-150 cyb-1 fbxa-9 ZK185.4 Y69A2AR.32 C50F4.10 F18E3.13 bcf-1 aat-2 F43E2.9 dao-4 K02F3.2 mltn-8 rilp-1
unc-89 acs-16 F29B9.12 swsn-9 C45H4.13 ZC239.17 enri-2 C08F8.13 nhr-130 sra-6 srh-5 col-137 nep-23 F46C3.6 F53B7.4 ZK863.8 C08H9.18 Y54F10BM.3 prmn-1 amx-3 emre-1 ZK6.6 skr-12 F42G8.8 skr-20
scl-14 F58F9.1 aqp-8 Y36E3A.2 Y43D4A.3 fbxa-171 Y66D12A.1 F16C3.1 F41D3.7 skr-21 F56D6.8 Y102A11A.5 nhr-141 C03H5.7 nhr-193 lipl-2 mtcu-2 lgc-22 tsg-101 srsx-13 C02F5.3 folt-3 fbxb-24 tag-307 nspe-7
srv-17 F21C10.11 21ur-15405 C18A3.7 F44G4.3 alg-4 rad-54.B nlp-60 ins-31 tsp-15 Y75B12B.13 K07C5.13 dct-13 unc-132 pyp-1 sysm-1 T01D3.6 mct-3 tat-2 ZC239.15 F10D7.3 vha-12 F17H10.2 msrp-2 micu-1
ZK993.2 gtnt-56 cyp-13A3 ZK1248.5 H10D12.2 T05C1.3 T10B5.8 cnc-2 lin-32 F28H7.3 F20B10.3 F11G11.14 sre-52 oma-2 clec-1 lips-9 msh-5 fbxb-37 W02D9.7 gro-1 mes-2 F15E6.4 Y87G2A.20 dhhc-4 F48C1.11
F49C5.3 math-35 elo-4 C15B12.3 T19H5.6 nhr-273 msp-64 col-143 ZK1290.7 C11G10.1 Y51A2B.5 Y45F10B.59 F52E1.17 C01G10.18 fbxa-81 unc-53 gta-1 D1044.4 lact-1 vit-5 ceh-57 C30H6.12 tba-1 abu-1 ced-3
gtnt-4 F21C10.3 B0507.2 grd-14 F44B9.5 Y106G6G.4 pms-2 E02H9.9 T02H6.8 F01G4.4 rps-7 C55A6.6 F12A10.9 ccch-5 K10H10.5 fbxb-96 miga-1 rft-2 nhr-95 M142.8 T24C12.1 srsx-18 F30A10.11 shw-1 bbln-1
srw-47 nstp-3 nssp-78 F58A6.2 T25B9.2 maea-1 F35H12.5 inpp-4B Y37D8A.4 K07A1.3 gtnt-29 T08D10.5 nas-38 elli-1 F21A3.4 srv-12 F22H10.4 C30G12.1 F36G3.1 fbxa-89 R02E4.2 T10D4.14 B0285.3 K01A6.8 ham-1
T28F2.1 scrm-3 glb-2 Y5H2A.4 Y37D8A.3 W05B5.1 srv-9 cept-2 twk-16 nhx-6 C40H1.7 nep-22 fbxa-202 F10G2.2 rnh-2 scl-27 klp-16 ufc-1 mop-25.1 F59A6.11 mstr-2 msp-74 K11H3.8 him-4 arl-6
F47F2.3 hot-6 skr-15 top-3A nhr-147 gtnt-23 B0393.8 hpo-35 rfc-4 clec-48 ets-6 Y38H6C.8 mtx-1 AH9.4 R09E10.13 gap-1 Y82E9BR.3 riok-1 fbxa-62 ZK757.2 F52G3.4 chil-15 molo-1 Y71A12B.11 hsp-70
Y105C5B.18 C03C11.1 F23D12.4 C54E10.6 marc-4 R08C7.12 fars-1 T04G9.4 bet-2 Y73B6BL.31 gtnt-2 T22B2.3 tbc-6 cif-1 ndx-8 Y38H8A.4 avr-14 ttr-55 mfsd-12 swt-5 Y17G7B.23 tald-1 C34H4.5 F10E9.5 pxn-2
cutl-17 mpst-2 C07E3.10 nhr-261 tftc-3 syd-9 ccep-135 C53D6.5 F13H8.3 dhs-28 F26F2.11 F26F2.8 thn-1 srxa-2 M02F4.2 Y47G6A.22 perm-2 pct-1 W09G12.7 F53F4.7 D1005.4 pept-3 ppm-2 srx-113 sqrd-1
adt-3 pals-19 C29F7.2 C44B12.6 lipl-8 lgc-56 B0546.5 K07G6.1 fbxc-28 ugt-15 W03H9.1 snb-2 srdf-2.2 nhr-25 C25H3.16 Y106G6E.8 ndx-1 Y37A1A.2 srz-20 Y105E8A.27 mks-6 F21C3.7 F16H6.8 fib-1 R102.4
mboa-1 ZK1225.1 ddx-17 K04F10.3 his-8 zfyv-19 grd-3 Y37H9A.1 ddl-2 R119.5 Y34B4A.2 lpr-5 dod-6 sams-3 Y53G8AM.4 mltn-6 ari-1.2 Y43C5B.2 ttr-32 best-19 fbxb-11 eif-3.B F48C1.5 T16G1.3 R102.6
acr-14 chaf-2 nuaf-1 sqt-3 srd-5 W06F12.2 Y22D7AL.4 Y49F6B.6 imb-2 B0310.1 rad-54.L2 ptr-8 nmy-1 Y82E9BL.6 pqn-96 F18E9.1 oat-1 fbxa-91 hpo-12 mrps-23 ckc-1 K06H6.6 frpr-9 T19C3.3 T10B5.2
srd-29 C44C10.7 sec-24.1 rars-1 C52E2.2 srbc-65 cdh-3 Y48G1C.13 snet-1 ZK643.5 unc-24 srz-11 C54F6.17 Y71A12B.12 lem-3 slc-25A46 W03B1.3 nos-3 T04A8.8 nhr-40 lin-10 srp-1 far-6 Y69H2.10 sut-1
B0303.14 str-5 sde-2 grl-6 Y18D10A.23 R09H10.6 str-120 T22F3.7 atln-2 M03B6.1 C24F3.2 M05D6.1 K05G3.1 F25D1.5 vap-2 Y73F8A.23 srx-42 F38B7.2 F07E5.5 wee-1.1 ttbk-8.1 spp-29 Y48E1C.1 C17B7.5 Y73B6BL.20
